# Anaphase-promoting complex (human)

Organism: Homo sapiens
Source: Enrichr library CORUM
Set type: subunits of a protein complex or assembly
Resource: http://mips.helmholtz-muenchen.de/genre/proj/corum/

Genes (9):
CDC27, ANAPC4, ANAPC10, ANAPC5, ANAPC2, CDC23, CDC16, ANAPC7, LOC100133898
